Organism: Bos taurus
Source: Gene Ontology annotations
Aspect: cellular component
Evidence codes: EXP inferred from experiment; IBA biological aspect of ancestor; IEA electronic annotation; IMP mutant phenotype; ISS sequence or structural similarity

Genes annotated directly (12):
- RAB11A (RAB11A, member RAS oncogene family): located in, ISS
- PHETA2 (PH domain containing endocytic trafficking adaptor 2): is active in, IBA | located in, IEA; ISS
- PRPH2 (peripherin 2): colocalizes with, IMP PMID:28325841
- RAB11B (RAB11B, member RAS oncogene family): is active in, IBA | located in, ISS; IEA
- ENTR1: is active in, IBA | located in, ISS; IEA
- RABGEF1 (RAB guanine nucleotide exchange factor 1): located in, EXP PMID:9323142; IEA
- MYO5A (myosin VA): colocalizes with, IEA
- WASHC1 (WASH complex subunit 1): is active in, IBA | located in, ISS
- APP (amyloid beta precursor protein): located in, ISS
- GPR161 (G protein-coupled receptor 161): is active in, ISS; IBA
- REP15 (RAB15 effector protein): is active in, IBA | located in, IEA
- SLC1A1 (solute carrier family 1 member 1): is active in, IEA | located in, IEA

Genes annotated directly: located in, IEA; ISS (5):
AMOTL2, COMMD1, PLA2G3, RAB13, TPP1

Genes annotated directly: located in, IEA (62):
A0AAA9T8B8, A0AAA9TZG1, A0ABI0NTC0, ACKR1, ACKR2, ACKR4, AP1G1, AQP2, ARHGAP44, ATG9A, ATP11A, ATP11B, ATP9A, BAIAP3, FER1L6, GPER1, GRIA1, INPP5F, ITSN1, LMTK2, LOC101904627, LOC112443512, LZTR1, MCOLN2, MCTP1,
MICALL2, NISCH, OPTN, PHETA1, RAB11FIP1, RAB11FIP3, RAB14, RAB4B, RABEP1, RAP2A, RAP2C, RELCH, RNF11, SGK3, SH3TC2, SLC30A10, SLC31A1, SLC31A2, SLC9A9, SLC9B2, SNF8, SORL1, ST8SIA2, STX7, TBC1D17,
TFRC, TUBA1A, TUBG1, TUBGCP4, UNC13D, VAMP3, VAMP8, VPS16, VPS33B, VPS52, VPS53, VTI1B

Genes annotated directly: is active in, IBA (11):
- RAB25 (RAB25, member RAS oncogene family)
- TF (transferrin)
- E1B705
- DENND6A (DENN domain containing 6A)
- LTF (lactotransferrin)
- RAB4A (RAB4A, member RAS oncogene family)
- HMCN2 (hemicentin 2)
- MELTF (melanotransferrin)
- TBC1D14 (TBC1 domain family member 14)
- DENND6B (DENN domain containing 6B)
- RAB11FIP5 (RAB11 family interacting protein 5)

Genes annotated directly: located in, ISS; IEA (9):
- VPS51 (VPS51 subunit of GARP complex)
- BACE1 (beta-secretase 1)
- ITGB1 (integrin subunit beta 1)
- TMEM230 (transmembrane protein 230)
- DNM2 (dynamin 2)
- KCNK1 (potassium two pore domain channel subfamily K member 1)
- LAMP5 (lysosomal associated membrane protein family member 5)
- TMUB1 (transmembrane and ubiquitin like domain containing 1)
- VIPAS39 (VPS33B interacting protein, apical-basolateral polarity regulator, spe-39 homolog)

Further genes annotated to more specific terms (49):
- ABCB11 (ATP binding cassette subfamily B member 11)
- ABHD17B (abhydrolase domain containing 17B, depalmitoylase)
- ABHD17C (abhydrolase domain containing 17C, depalmitoylase)
- ACAP1 (ArfGAP with coiled-coil, ankyrin repeat and PH domains 1)
- ADAMTS9 (ADAM metallopeptidase with thrombospondin type 1 motif 9)
- AKAP5 (A-kinase anchoring protein 5)
- AP3M1 (adaptor related protein complex 3 subunit mu 1)
- ARF6 (ADP ribosylation factor 6)
- ATP11C (ATPase phospholipid transporting 11C)
- ATP13A3 (ATPase 13A3)
- CD274 (CD274 molecule)
- CFTR (CF transmembrane conductance regulator)
- CLIP3 (CAP-Gly domain containing linker protein 3)
- EHD1 (EH domain containing 1)
- EHD4 (EH domain containing 4)
- EIPR1 (EARP complex and GARP complex interacting protein 1)
- ENTREP1 (endosomal transmembrane epsin interactor 1)
- FZD7 (frizzled class receptor 7)
- INPP4A (inositol polyphosphate-4-phosphatase type I A)
- LOC112441535 (phospholipid-transporting ATPase IG-like)
- MICALL1 (MICAL like 1)
- NDRG1 (N-myc downstream regulated 1)
- NEU3 (neuraminidase 3)
- NSG1 (neuronal vesicle trafficking associated 1)
- NTRK1 (neurotrophic receptor tyrosine kinase 1)
- PDLIM4 (PDZ and LIM domain 4)
- RAB11FIP2 (RAB11 family interacting protein 2)
- RAB11FIP4 (RAB11 family interacting protein 4)
- RAB12 (RAB12, member RAS oncogene family)
- RAB17 (RAB17, member RAS oncogene family)
- RAB8A (RAB8A, member RAS oncogene family)
- RAC1 (Rac family small GTPase 1)
- RAP2B (RAP2B, member of RAS oncogene family)
- SCAMP2 (secretory carrier membrane protein 2)
- SCAMP3 (secretory carrier membrane protein 3)
- SCAMP4 (secretory carrier membrane protein 4)
- SCAMP5 (secretory carrier membrane protein 5)
- SLC26A7 (solute carrier family 26 member 7)
- SLC36A2 (solute carrier family 36 member 2)
- SLC39A4 (solute carrier family 39 member 4)
- SLC9A3 (solute carrier family 9 member A3)
- SLC9A5 (solute carrier family 9 member A5)
- SLC9A7 (solute carrier family 9 member A7)
- SORCS2 (sortilin related VPS10 domain containing receptor 2)
- STX11 (syntaxin 11)
- TPCN1 (two pore segment channel 1)
- VPS50 (VPS50 subunit of EARP/GARPII complex)
- ZDHHC2 (zinc finger DHHC-type palmitoyltransferase 2)
- ZFYVE27 (zinc finger FYVE-type containing 27)

GO term: recycling endosome
An organelle consisting of a network of tubules that functions in targeting molecules, such as receptors transporters and lipids, to the plasma membrane.
Identifier: GO:0055037
Synonyms: endosomal recycling compartment
Parent terms: is a endosome
Child terms with annotated genes: recycling endosome lumen (1); recycling endosome membrane (65); peri-centrosomal recycling endosome (1); postsynaptic recycling endosome (4); EARP complex (5)
